Nuclear membrane (subcellular location)
Homo sapiens, Human Protein Atlas

Genes (295):
AAAS, AARSD1, ABHD18, ADCY2, ADGRG5, ADPRH, AHCTF1, AK9, AKIRIN1, AMPD3, ANKRD17, ANXA5, AP3B1, ARFGAP1, ARHGAP10, ARL6IP6, ARMCX6, ATP5MF, ATP6V1B1, BLTP3A, BRAP, BRIP1, BTNL9, C11orf42, C22orf31,
C2orf68, C5orf22, C6orf141, CACNA1D, CAPN8, CASC3, CCDC125, CCDC34, CCDC71, CCDC77, CDH5, CDIPT, CDK4, CEMIP, CENPV, CERS2, CERS5, CES3, CFAP43, CFAP53, CIMIP2C, CLK1, CMSS1, CPNE1, CREB3L4,
CRY1, CUEDC2, CYP2B6, CYTL1, DBX2, DCTN5, DHRS4, DHX37, DIRAS3, DNAJA4, DNAJB12, DNAJB2, DTX2, DUSP2, EBP, ECEL1, EMD, ENDOD1, ENSG00000269035, ENSG00000269590, ENSG00000286268, EOGT, EPHA3, ERICH3, FA2H,
FADS2, FAM120C, FAM135B, FAM169A, FAM181B, FXYD6-FXYD2, FZD3, FZR1, GAPDH, GCH1, GDF6, GLE1, GPR37, GRK5, GTF3C3, GTPBP4, GUCA1B, HABP4, HAND1, HEY1, HMGA1, HOXA7, HRCT1, HS6ST3, HUWE1,
ICAM3, INPP4A, INTS14, IPO5, IQCE, KCNC1, KCNJ13, KDR, KHNYN, KIAA0930, KIAA1549, KIAA1586, KIAA1614, KLHDC2, KLHL11, KLK6, KLK7, KPNA4, KPNB1, KRT77, KRTAP25-1, LACTB, LBR, LCORL, LEMD2,
LEMD3, LFNG, LHX1, LMNB1, LMNB2, LRR1, LRRK2, MAD1L1, MAD2L1BP, MCM3AP, METRN, MINDY3, MLX, MPL, MRGPRF, MRPS14, MRPS23, MRTFA, MRTO4, MX1, NANP, NAV3, NBAS, NDC1, NDUFB4,
NHSL1, NKX2-6, NOPCHAP1, NPAS4, NR4A1, NRM, NTRK3, NUDT9, NUP107, NUP133, NUP153, NUP155, NUP35, NUP42, NUP50, NUP62, PAK5, PCDHB4, PDE4D, PHF11, PHF20, PIK3C2B, PLRG1, POFUT4, POM121,
POM121C, POMZP3, PRNP, PROCA1, PTGES3L-AARSD1, QRICH2, RAB29, RADIL, RAMP1, RANBP17, RANBP2, RANGAP1, RAP1GAP2, RB1CC1, RBMX2, RETREG3, REXO5, RFX7, RGPD1, RGPD2, RGPD3, RGPD4, RGPD5, RGPD6, RGPD8,
RIF1, RNF6, RTEL1, SAMD15, SCAI, SDCBP, SEC11A, SEC11C, SETBP1, SHPRH, SIPA1L2, SIX2, SLA, SLC16A3, SLC2A13, SLC5A1, SLC75A1, SMIM13, SMOX, SMPD4, SNAPC4, SOX17, SPANXN4, SPRR4, SSPN,
STX1A, STX1B, STX2, STX3, SULT1E1, SUMO1, SUN1, SUN2, SURF4, SYNE1, SYNE2, SYNE3, TAF3, TBC1D19, TCHHL1, TENT4A, TET1, TFDP1, TFDP3, THAP7, TIAM1, TIGD3, TMEM109, TMEM154, TMEM175,
TMEM201, TMEM205, TMEM209, TMEM221, TMEM223, TMEM47, TMPO, TMX4, TNFAIP2, TNFSF15, TNKS, TNRC18, TOR1A, TOR1AIP1, TPR, TTC12, TTLL2, UPK3A, UTP18, XPO1, YEATS4, ZBED1, ZBTB1, ZBTB41, ZBTB9,
ZC3H12C, ZC3HC1, ZCCHC14, ZDHHC16, ZFP82, ZNF124, ZNF20, ZNF213, ZNF224, ZNF292, ZNF324, ZNF383, ZNF398, ZNF442, ZNF474, ZNF484, ZNF487, ZNF626, ZNF665, ZNF749
